Dentinogenesis imperfecta 1
Homo sapiens, Enrichr library Rare Diseases AutoRIF ARCHS4 Predictions

Set type: genes associated with a disease
Resource: https://amp.pharm.mssm.edu/geneshot/

Genes (200):
ABL1, ACTN1, ACTN4, ADAM9, ADAMTS2, ADGRA2, AKT1, AKT1S1, ANGPTL2, ANKRD52, ANO6, APLP2, ARFGAP1, ARHGEF17, ATRN, BCAR1, BMP1, BOK, C1R, C1S, CALR, CALU, CAPNS1, CAVIN1, CCDC80,
CCN2, CD151, CD248, CD81, CDC42BPB, CDC42EP1, CENPB, CERS2, CHPF, CHPF2, CKAP4, CLIC4, CLMP, CLPTM1, CNOT12, COL12A1, COL16A1, COL18A1, COL1A1, COL5A1, COL5A2, COL6A1, COL6A2, COPG1, COPZ2,
CREB3L1, CRIM1, CRTAP, CTNNA1, CTNND1, CYB5R3, DAG1, DDR2, EFEMP2, EHD2, EIF4G1, EMILIN1, EPAS1, ERF, ERGIC1, EVC, EXT1, EXT2, FBLN2, FBN1, FKBP10, FKBP9, FLNA, FLNB, FN1,
FRMD6, FSTL1, GALNT2, GANAB, GAS6, GNG12, GPC1, GPR107, HDLBP, HEG1, HTRA1, IGFBP4, IGFBP6, INF2, INPPL1, ITGB1, ITGB5, KDELR1, KDELR2, KIF1C, KIRREL1, LAMB1, LAMB2, LAMC1, LAMP1,
LASP1, LMNA, LOX, LOXL1, LOXL2, LRP1, LRP10, LRP5, LRRC59, LTBP1, LTBP2, MAN1B1, MARVELD1, MFGE8, MGAT4B, MLEC, MMP14, MMP2, MOGS, MRC2, MXRA8, MYH9, MYL9, MYO1B, MYO1C,
MYO1D, MYOF, NAGLU, NBL1, NDST1, NFE2L1, NIBAN2, NID1, NOMO1, NOMO2, NUCB1, OSMR, P4HB, PARVA, PCOLCE, PDGFRB, PDIA3, PDIA4, PIEZO1, PLCB3, PLOD1, PLOD3, PLXNB2, POFUT1, POFUT2,
POR, PTK7, PVR, PXDC1, PXDN, RAB11FIP5, RAD23B, RCN3, RHBDF1, RHOC, RRAS, RRBP1, RUSF1, SCARF2, SDF4, SEC61A1, SERINC2, SERPINH1, SH3BP4, SH3PXD2A, SHC1, SLC12A4, SLC39A14, SLC39A7, SLC4A2,
SNX33, SORBS3, SPARC, STC2, SURF4, SYDE1, TAGLN, TAOK2, TEAD3, TIMP2, TM9SF4, TMBIM1, TMED9, TMEM214, TMEM63B, TNS3, TPD52L2, TPM4, TRAM2, UPF1, VASN, WDR1, YAP1, ZC3H7B, ZDHHC5
